Organism: Homo sapiens
Source: Harmonizome dataset HuBMAP ASCT+B Augmented with RNA-seq Coexpression
Set type: cell type
Association: gene-cell type associations from curated genetic association studies
Measurement: association by various assays and literature curation

Genes (10):
TRBC1, CD2, ICOS, GZMH, CD28, CD247, GZMK, TRAT1, CD8A, CD3E

Set: Placenta_CT1_cytotoxic T cell
